# SUMO activating enzyme complex

Organism: Mus musculus
Source: Gene Ontology annotations
Aspect: cellular component
Evidence codes: IBA biological aspect of ancestor; IDA direct assay; IEA electronic annotation; ISO sequence orthology; ISS sequence or structural similarity

A conserved heterodimeric complex with SUMO activating enzyme activity.

Genes annotated directly (2):
- Sae1 (SUMO1 activating enzyme subunit 1): part of, IDA PMID:15094046; IDA PMID:23832333; ISS; IBA; 2 more
- Uba2 (ubiquitin-like modifier activating enzyme 2): part of, IDA PMID:15094046; IDA PMID:23832333; ISS; IBA; 2 more

Identifier: GO:0031510
Synonyms: SAE; SUMO E1 activator enzyme complex
Parent terms: is a nuclear protein-containing complex; is a catalytic complex
